Organism: Rattus norvegicus
Source: Gene Ontology annotations
Aspect: molecular function
Evidence codes: IEA electronic annotation; ISO sequence orthology

Genes annotated directly (1):
- Afmid: enables, IEA; ISO

GO term: arylformamidase activity
Catalysis of the reaction: N-formyl-L-kynurenine + H2O = formate + L-kynurenine.
Identifier: GO:0004061
Parent terms: is a hydrolase activity, acting on carbon-nitrogen (but not peptide) bonds, in linear amides
